GO term: extraction of mislocalized protein from ER membrane
Species: Rattus norvegicus
Database: Gene Ontology annotations
Description: The removal of a mislocalized protein from the endoplasmic reticulum (ER) membrane.
Identifier: GO:0140569
Parent terms: is a extraction of mislocalized protein from membrane
Aspect: biological process
Evidence codes: IBA biological aspect of ancestor; ISO sequence orthology

Genes annotated directly (1):
- Atp13a1 (ATPase 13A1): involved in, IBA; ISO
